Set: NADH dehydrogenase activity
Species: Homo sapiens
Database: Harmonizome dataset GO Molecular Function Annotations 2025
Description: Catalysis of the reaction: NADH + H+ + acceptor = NAD+ + reduced acceptor. (Gene Ontology, GO_0003954)
Link: http://amigo.geneontology.org/amigo/term/GO:0003954
Set type: molecular function
Association: gene-molecular function associations from curated gene annotations
Measurement: association by literature curation

Genes (8):
NDUFS2, NQO1, NDUFS8, NDUFV2, ENOX1, NDUFS7, NDUFS3, NDUFA9
